Organism: Caenorhabditis elegans
Source: GTRD 18.06
Method: at least one ChIP-seq meta-cluster of the factor in the promoter, -1000 to +100 bp from the transcription start site

Bound genes (2204):
srd-44, B0344.t2, F52E10.7, F49E7.4, 21ur-1894, mir-36, F33D11.t1, F44E7.9, Y43F4A.t2, tasp-1, T22F3.t1, Y51H4A.t6, C06G1.t1, ima-1, F22B7.15, sri-5, atp-1, T16D1.t1, F12D9.t6, icd-1, 21ur-11574, F42F12.14, F42C5.12, F18G5.t1, ZC412.t2,
C14F11.t1, his-42, 21ur-10433, irld-48, F25F6.3, F15A8.t2, Y39A1A.22, D2024.15, Y45G12B.2, F28H6.t2, 21ur-6576, ile-2, F28F8.12, C18D11.3, unc-132, F47E1.t1, sls-2.14, latd-1, F13G11.145, K11E4.9, thoc-7, ZK897.2, Y119D3B.24, C16D9.11, R10E11.10,
F09E10.13, 21ur-12952, Y7A5A.t3, Y39A1A.21, ZK546.18, T22F3.t2, M163.t2, spe-48, Y40H7A.310, sls-2.10, Y77E11A.21, T25B6.t2, 21ur-4078, K11E4.t5, C06E4.20, mom-1, LLC1.120, mir-250, F38E9.10, enpl-1, 21ur-12759, gcy-33, K02D3.5, srbc-38, srh-269,
C52G5.t1, aat-3, cpg-1, app-1, Y116F11A.9, T05A8.t1, 21ur-5470, cyp-14A4, WBGene00016041, Y66D12A.30, spat-2, Y53C12A.12, R11.t3, nhr-35, F28H6.t5, Y57G11C.1145, C42D8.t1, jmjd-4, spc-1, T27A8.8, mir-64, K02C4.8, K08B5.4, 21ur-652, Y53C12A.t1,
B0244.13, K02A4.t2, F41D9.6, ZK154.t3, T22B2.9, vps-32.1, C06G1.11, Y22D7AL.t4, C51F7.3, spd-5, T08A9.15, his-6, Y57A10B.t1, 21ur-15409, F54F7.t2, hil-3, Y73B6BL.283, rpl-3, 21ur-5743, C48C5.6, K11E4.t1, anmt-2, Y40C5A.16, T06H11.t1, nasp-2,
F23D12.t1, rps-20, T06D8.11, Y92H12A.8, 21ur-1872, ZK265.10, F14B4.4, nhr-142, spd-1, rpn-9, F09B9.7, wrt-3, C52E12.t3, M03A1.12, 21ur-90, F22H10.t1, ZK816.3, npp-8, T14F9.13, 21ur-8352, C03B1.16, lep-2, 21ur-8889, T04D3.10, F46G11.11,
21ur-8196, M03A1.t2, ctf-4, K11E4.t2, T22F3.t4, T10B9.12, F11A10.9, pdtf-1, M01E10.5, F46H5.2, F55F3.t1, F12D9.t3, 21ur-13268, rbc-2, sre-23, jmjd-3.3, clc-10, F25F6.t2, K08E7.t1, E02C12.12, C16D9.14, F25F6.4, T21B4.18, F59C6.19, C18H7.16,
crh-1, efl-1, agl-1, K04A8.t3, Y75B8A.23, F47G4.9, C11E4.t1, mcm-4, C56C10.15, pqn-70, sls-2.17, F10C1.16, Y25C1A.t2, F59A1.18, C48C5.t3, ugt-12, clsp-1, polh-1, H08J11.11, sgt-1, C06E4.16, K12H4.10, ZK622.1, ced-9, 21ur-7385,
T04D3.t4, cutl-12, C03A3.8, C12C8.t3, lido-7, F34H10.7, ZK1067.t1, T22C8.9, lgc-52, C16D9.12, T01C1.t1, F54E7.11, K08E7.11, 21ur-356, F02D10.14, H08J11.5, C33A12.3, srd-66, gst-20, K11E4.t6, F52E10.t1, his-40, F22B3.19, gpa-1, 21ur-12097,
F39F10.2, Y23H5B.10, F14B4.t1, nas-10, F35H8.t1, msp-52, ZC395.5, ift-43, K11E4.t4, F36H1.17, F52E10.10, C40H5.t1, rps-19, 21ur-11604, T23F1.8, F08F1.14, Y59A8B.24, T04F8.t1, F59C12.10, wip-1, ctsa-3.1, F07G6.5, rsp-8, rom-4, his-38,
spp-13, R04D3.14, ndub-8, T25E4.3, F12D9.t4, Y39B6A.81, cbl-1, stn-2, attf-2, immp-1, spcs-2, ZK617.14, 21ur-6702, F44E5.4, Y37E3.29, Y43F8C.t5, Y92C3A.9, mir-38, Y81B9A.1, F14B6.t2, C25F6.1, F02E8.4, WBGene00014466, H35N09.t1, H04D03.5,
C48C5.7, par-2, C12C8.t6, rps-10, gcn-1, C15C6.3, pabp-2, snx-13, F42G10.4, Y73F8A.1165, C05E7.t1, C02F12.t1, rtw-6, F44A2.10, reps-1, 21ur-12745, 21ur-13988, smy-3, rme-2, kvs-3, rpl-6, K11C4.11, pms-2, vha-12, F28H6.9,
R11G10.t1, fbxl-2, 21ur-1261, sec-61.G, K11E4.7, 21ur-4843, hmg-1.2, 21ur-12501, Y92C3A.t3, C16B8.t1, fbxb-58, T03E6.t1, F38E11.10, C25F6.t2, mir-65, rfgp-1, Y43F4A.t1, W06D4.3, Y74C9A.6, srpr-2.2, mir-39, nmat-2, F32E10.10, F08F1.t2, 21ur-11631,
C05C9.t2, dpy-30, K09H11.9, F59C6.18, 21ur-6932, F45G2.12, cyc-2.1, K10C8.t1, Y57A10B.8, Y69A2AR.t2, 21ur-9015, W09D6.t2, C53D6.t1, K04C2.t1, cct-8, egg-5, Y38F2AR.16, C43G2.30, larp-1, C12C8.t5, cept-2, F41D9.t3, C16H3.7, F28H6.t3, tsr-2,
rps-23, mir-8186.2, F52C9.t1, C06G1.t4, T28B4.14, F08G5.21, C16B8.t3, pkhm-2, T06E8.4, rib-2, 21ur-9767, hil-4, F59C6.15, act-4, R11B5.12, K10D2.5, rga-3, F27C1.17, F02D10.11, K04G7.1, Y41E3.459, Y105C5A.1276, 21ur-11151, Y73F8A.37, piit-1,
T03F7.8, Y47H9A.4, ekl-4, otub-2, 21ur-10649, Y37E11AM.2, C29F7.t1, fbxb-85, F43A11.8, T22F7.t1, dld-1, mrpr-1, 21ur-1888, mtcu-2, F12D9.t1, 21ur-11702, F21A3.t2, M01E10.t1, Y69A2AR.38, F12F6.11, eef-1A.2, sls-2.11, mev-1, F52E10.9, C47C12.8,
F32A6.t1, alg-5, 21ur-6250, mir-52, R05H5.3, 21ur-11359, Y55F3BR.9, F52C9.10, C24H11.2, cyc-1, Y39B6A.43, ZK783.8, 21ur-15210, Y37A1B.332, C24H11.t1, gex-3, imb-3, F15A8.17, F49C5.15, uncp-18, eef-1G, twk-10, F15H9.t1, C27A12.t1, ZK816.9,
F15A8.19, H17B01.t1, M02F4.t2, rpl-29, 21ur-4073, F21C3.t1, nrde-2, Y66D12A.28, F22F1.t5, H35N09.t2, sas-5, 21ur-2296, Y41D4B.4, afmd-2, nduc-2, F52E10.12, mdt-19, B0344.5, gmeb-1, F56F4.t2, M04F3.2, sls-2.18, Y65A5A.1, C17G10.14, ahsa-1,
F25H5.9, Y54G2A.t5, R09E10.t1, atx-2, 21ur-2298, epc-1, Y7A5A.t2, cls-2, lgc-11, 21ur-14704, ZC455.t1, T27A3.9, ttc-7, C02D4.10, C37A5.12, C04C11.8, W01D2.3, cox-5A, ZK218.8, B0280.22, mir-37, Y25C1A.8, mir-4937, K03B8.18, mir-41,
K10H10.11, ubc-6, Y111B2A.34, Y55F3BR.t1, R151.11, Y7A9D.64, F22B7.t1, ruvb-2, mrpl-23, rpn-13, tent-5, C18A11.t1, R11B5.t2, C05E7.t2, C26F1.13, K05F1.6, F33G12.t1, K08F11.7, T09F5.t1, CD4.17, F27E11.6, ZK899.t1, F11A5.t1, T28F4.1, glit-1,
F42A10.12, F17H10.t1, C28G1.10, M163.11, F08F1.t1, Y95B8A.13, B0350.t1, F58G1.11, C16C8.t1, T10B5.3, vps-51, cyp-43A1, hil-5, R07E5.7, 21ur-3361, T06D8.9, R04D3.t3, F12D9.5, mrpl-45, T27E4.12, linc-92, 21ur-13429, F41A4.t1, ntl-11, pinn-1,
mir-1831, 21ur-10927, C02B4.t1, H08J11.7, F22F1.t4, sec-61.B, T08B2.t1, F56F4.t1, F39B1.t2, his-63, W06G6.19, Y37A1B.337, C10C6.8, T04C10.7, ZC395.12, F56F3.t1, K07A1.19, Y59E1B.t2, ZK822.t1, T28D6.11, trap-1, Y71D11A.7, 21ur-6828, F40F9.15, tag-340,
F14F7.6, Y53G8B.t9, K09C8.11, Y82E9BR.t1, sls-2.12, K04C2.11, sup-5, 21ur-12279, C33E10.11, 21ur-9145, Y54G2A.t3, E03E2.2, F59A6.11, K05G3.t1, C02B4.3, F39B1.5, 21ur-5279, clec-266, tos-1, F11H8.t1, K11H12.12, tyr-3, R11.t1, gst-7, W09G10.t2,
C48C5.t4, K11H3.t1, F22B7.t4, ZK20.8, Y38H6A.t1, his-31, T26E3.4, Y57A10A.38, grk-1, C52E4.7, C37A2.t1, klp-10, Y7A5A.13, T19C4.16, Y7A9D.t1, fau-1, mir-4812, T21B10.3, 21ur-6108, R04E5.t5, D1009.t2, F22F1.7, Y53F4B.9, C50F4.6, ZK484.9,
R04E5.16, rpt-6, pdhk-2, VF15C11L.1, D1007.22, 21ur-14492, rif-1.1, mir-5549, Y37E11AL.16, puf-9, fbxa-90, col-72, T09B4.t2, linc-27, cox-5B, W08E12.7, B0395.10, 21ur-7265, sdc-2, F42H10.17, C52E4.8, F36D4.4, ZK622.8, sgo-1, T19C4.17,
F43C9.t1, T06H11.17, linc-44, Y104H12A.t1, F09B9.t1, tim-1, C04A2.t1, K02E2.1, Y38E10A.t1, cpr-9, W03H9.2, C06G4.t1, mir-1829.2, C28G1.t4, F19H8.6, C14B9.t2, Y22D7AL.17, 21ur-12082, his-3, 21ur-3653, srpa-68, ZK678.11, bet-2, K03H6.9, spig-18,
F41A4.3, ZK897.3, K09H11.16, K04A8.t2, 21ur-7009, K10H10.14, rgs-4, C09B9.80, C09H10.11, C27H5.9, F56C3.t1, ftt-2, rpb-11, paqr-1, B0491.11, serp-1.1, F01D5.14, F49C5.t4, C30B5.2, ZK994.t3, drp-1, cdc-37, 21ur-14678, F42D1.t1, B0393.10,
H08J11.13, R04E5.t2, Y43D4A.t2, his-2, W06D4.9, F43E12.t1, lin-9, C06A5.3, F36H12.66, Y105C5B.t1, W03C9.9, ZK380.2, F28F8.11, clec-126, C47E8.t1, F08G2.10, sym-4, T15B12.t1, epn-1, sqd-1, 21ur-14033, F13H8.2, T08B2.13, K04C2.10, C16H3.6,
hpo-29, evl-14, cogc-3, C02B4.8, taf-4, C13B4.5, T27B1.3, C02B4.t2, ecps-1, T05A8.t2, T01B4.t3, F49E7.t3, 21ur-1225, T27B1.t1, pkd-2, 21ur-9016, F38E11.11, Y44A6D.5, ZK899.9, ZK617.10, C05C9.t1, 21ur-12485, E03E2.t2, lin-7, rte-3,
Y47G6A.34, mut-15, Y22D7AL.10, C07H6.2, K02E2.15, 21ur-376, Y39G10AR.24, F32A6.12, Y37A1B.336, F42A10.t1, W04C9.2, Y38H6A.4, M03C11.3, trap-3, F57G12.t2, Y7A9D.t3, M03A1.11, F38E9.t1, R04E5.17, F22D6.16, rtw-5, Y4C6B.t2, lin-46, C06B8.t2, Y66A7AL.9,
C26F1.14, C30E1.9, C03F11.t1, Y69A2AR.36, vab-10, set-16, F57F5.t1, B0361.13, M163.19, H17B01.t4, sls-2.2, ZK20.9, B0344.t3, ZK678.10, F28H6.7, F12D9.7, K06G5.6, C24G6.10, mrps-21, C28G1.t2, 21ur-9818, C40C9.8, K02D7.8, his-41, CD4.19,
cku-80, F44E7.4, F49C5.t3, Y65B4BR.10, C41C4.9, nhr-68, snrp-40.1, ceh-38, Y39B6A.70, C06G1.t2, hil-2, F55A11.11, wapl-1, F22G12.9, C37A5.7, 21ur-11419, C34C12.2, Y53G8B.3, F08G5.15, F33D11.14, F09E5.9, T21B4.t1, C27H6.5, Y51H4A.t3, rpn-11,
cbp-1, nuo-1, Y59E1B.5, K11H12.13, myrf-1, mrck-1, xnp-1, Y65A5A.25, E01H11.t1, 21ur-11861, Y77E11A.7, F28D1.13, sls-2.7, maph-1.2, Y51H7BR.9, F02H6.72, C28G1.7, C34C12.8, T25D1.4, F18C5.13, W08A12.2, F36D1.9, 21ur-10547, F11A1.11, 21ur-7206,
tmed-10, T19C4.19, F14H8.8, R186.3, gst-27, F10C1.t2, K11E4.11, Y48B6A.21, F49D11.13, cnnm-2, F15G9.t2, Y105C5A.1272, Y66D12A.t1, C14F5.10, C38C6.9, F56F4.10, F59C12.7, linc-78, F27B10.t1, vps-60, ZK622.t1, Y53C10A.16, ZK154.t4, C39D10.t1, C52E12.t2,
M163.20, ubql-1, C28G1.8, B0523.6, Y105C5A.1268, T10B10.14, T28B4.t1, C16C8.t2, tub-2, sup-24, F38G1.t1, C44B7.11, F55F3.6, Y38E10A.31, Y39E4B.6, 21ur-458, F20D12.12, F27D4.t1, D1046.t1, W10G11.t1, ubc-3, C01G10.13, mog-4, M02F4.12, mif-3,
F31B12.3, 21ur-13979, dad-1, K09C6.2, rocf-1, T07G12.14, nmt-1, 21ur-1645, jmjd-1.2, imp-2, R11B5.3, scpr-1, 21ur-789, sup-33, 21ur-6245, K02E11.t1, T04D3.5, T09B9.10, 21ur-13202, T27A3.12, ccz-1, rte-5, B0244.t2, 21ur-12218, rpl-15,
W06G6.17, E03E2.t3, F11C7.6, F14H8.10, rheb-1, Y39B6A.t1, Y65A5A.t2, W03C9.5, aka-1, ZK678.t1, gcy-35, K03B8.11, 21ur-4616, set-26, sup-29, W02G9.t1, C37A2.8, F40G12.14, F59C12.t2, eef-2, F11A5.20, Y65A5A.t3, ndua-8, C28A5.t2, Y55F3BR.16,
R166.7, hrpl-1, C28G1.t3, F38E9.7, F26F4.14, F59C12.9, rps-12, srh-267, Y51H7BR.t1, K02D7.t1, idpp-5, C28G1.t1, F19C6.11, K02C4.2, sls-2.5, rpl-38, 21ur-13616, F40H6.7, T01C1.9, par-3, C53D6.16, his-61, D1009.7, F54D8.7, F15B9.14,
C14A11.9, tbb-1, rpl-36A, F02D10.15, F49E7.3, 21ur-4788, C17D12.t1, Y62F5A.12, C26G2.t1, K06A4.13, Y7A5A.14, Y39B6A.t10, mir-8201, apb-1, Y22D7AL.6, T10B10.t1, rsr-1, C11G10.t1, rpl-39, twk-13, sls-2.8, D1073.2, tag-65, F28F5.t1, F56G4.6,
W02H3.t1, F34H10.t1, Y57G11B.t1, T23H4.t1, C16D9.t2, W05B2.8, his-35, F57A10.2, 21ur-14944, F41D9.t2, H08J11.t5, ZK1067.10, 21ur-4225, ZK970.t2, C28G1.2, hsr-9, his-68, syp-4, ZK563.t1, wwp-1, R186.8, F28F8.t4, F33C8.7, F28H6.t1, C11E4.8,
srpr-2.1, rpt-3, W06G6.18, Y62F5A.16, ZK154.t5, T04A8.17, rpa-2, ZK563.8, ugt-40, Y110A2AL.t1, C53B7.8, C13B4.t1, K07C10.6, nhr-49, cyl-1, fem-1, wee-1.3, W03B1.5, F25H2.15, C04E7.7, supr-1, C17D12.t2, Y73F8A.1171, F38G1.5, F52D10.12,
rsf-1, C52E12.8, C41C4.11, Y38E10A.24, K02A4.4, F48E3.t1, T02G6.t1, W06B11.9, W04D2.7, F44E5.5, F19H6.t1, C05D2.16, Y54G2A.45, K11C4.9, C33G3.t2, Y69A2AR.41, M106.6, Y37B11A.5, ZK622.4, C33A11.2, C24H12.4, M03D4.78, T28D6.13, Y66A7AL.5, Y40A1A.5,
clec-57, Y104H12A.t2, D1046.11, F47E1.t2, 21ur-13801, B0491.t2, mma-1, his-1, nhr-191, H08J11.6, rpac-19, eelo-2, cct-1, H08J11.t3, F56F10.10, twk-21, C01G10.14, 21ur-6092, his-60, T08B6.64, haf-3, ubq-2, Y53C10A.17, mir-55, ftn-1,
mir-8196.1, ZK154.8, mpz-3, C39D10.14, W08F4.3, B0399.t3, elmd-1, K11E4.t3, F18C5.t1, R04B3.t2, F22B7.t5, Y71H2AM.20, 21ur-6749, iff-2, ZK265.11, T22A3.11, F54C9.17, mir-51, F14B4.t2, Y17G9A.85, R04E5.14, F15B9.t1, H35N09.2, K02B12.t1, T04F8.15,
K08B5.8, 21ur-14027, nosr-1, T01B4.8, 21ur-8903, Y40H7A.t2, W09G10.t1, F57A8.9, F55A11.4, lim-8, linc-60, T07H6.t1, rbmx-2, C01C4.5, F52E10.t3, C33A12.4, C27A12.12, C01G10.7, R11B5.t3, spe-9, ran-5, Y39G10AL.t1, R01H5.t1, C09B9.t1, Y54G11A.2,
F10D2.13, 21ur-5629, C16B8.t2, T04C10.8, trap-2, Y39G10AL.5, T06D8.17, C39D10.17, mir-229, ZK994.10, 21ur-6489, F16F9.t1, C28A5.t3, ZK994.11, T25B6.10, rab-18, Y73F8A.t1, C25F9.t4, ZK262.17, Y7A5A.t4, ngat-1, fib-1, C06E4.t1, W06G6.t2, egrh-2,
F44E7.17, ins-39, F12D9.13, R01H5.2, C40C9.t2, C29F7.t3, W01D2.7, 21ur-6893, Y53C10A.18, dnsn-1, Y39B6A.37, smgl-2, C18A3.14, F02D10.t3, F08F1.19, C16D9.13, K01A12.t5, 21ur-13334, tre-1, sco-1, C05H8.3, F53F8.t1, T01B4.t4, C05G6.t1, R04A9.t1,
spp-31, C14F11.29, 21ur-5218, F55A11.10, T23F1.t2, Y67A10A.14, AH9.7, hrpr-1, W06G6.t1, 21ur-138, C04A2.11, F55F3.t2, C42D8.14, ZC449.t1, C08D8.3, simr-1, R04D3.t1, Y53F4B.11, 21ur-2617, F53B6.11, dcn-1, W01D2.8, T28D6.15, 21ur-12135, T03G6.t1,
Y18H1A.t1, mrg-1, B0212.t1, nhr-255, F46G11.t1, nol-58, F49E2.t1, his-67, Y57A10C.t1, F22F1.9, C46C2.12, sup-6, Y62F5A.14, rps-14, C43G2.t2, F29C4.12, Y7A5A.15, K01A12.9, W08G11.6, K11C4.7, Y34D9A.3, 21ur-10803, mir-54, tpra-1, atad-3,
21ur-8976, F53B6.t1, C55A6.10, W06G6.t3, pqbp-1.2, F10C1.17, C11G10.3, gldi-4, Y54G2A.44, cox-6B, mir-2214, W01G7.4, K11H12.t1, E02D9.1, K12H4.5, Y70C5A.t1, egg-1, F01D5.12, F58D5.t1, W10G11.t2, F54C9.12, spas-1, K08B5.5, ZK507.t1, Y54G2A.t2,
C25F6.t4, C15C6.t1, T22C1.t1, srh-16, epg-7, dnj-14, sup-7, eef-1A.1, R12C12.6, his-62, C49F5.t1, C35E7.t1, F22F1.5, cdd-2, oga-1, E03E2.t1, D1009.t1, F17E5.2, jhdm-1, 21ur-5223, Y66D12A.29, T24B8.12, Y71H2AM.3, F44A2.t1, rsa-2,
tag-281, W09D6.t1, Y43F8B.17, F22G12.t2, F39B1.t1, F49C5.t1, mir-8196.2, bag-1, 21ur-12930, 21ur-13751, ZK380.t1, srz-97, C33G3.12, T22A3.t1, 21ur-6292, 21ur-12638, 21ur-1058, spp-26, nhr-47, K02B12.11, pgk-1, T22C8.t1, F17A2.t1, Y105C5A.t1, ZK678.t2,
Y51B9A.10, smy-12, T19H12.2, col-185, dnj-28, Y105C5B.t4, C14F11.14, C48C5.t2, F54D5.22, K11H12.8, F33G12.8, ZK970.10, T13H2.7, Y92C3A.5, 21ur-13528, F33D11.t2, sls-1.4, C05D2.17, bmk-1, ddp-1, Y37B11A.t2, rps-15, col-40, C17D12.15, C17C3.22,
pdi-3, ZK970.t3, Y55F3BR.6, aqp-9, R107.5, sup-21, 21ur-4999, C49A9.10, F41D9.t4, C40C9.6, rfc-4, F22B7.t3, F56F4.11, C12C8.t1, hat-1, rpl-36, C24H11.13, T08B6.62, F52E10.11, C56G7.t1, F36H12.14, rps-24, F46G11.19, skpt-1, H08J11.t1,
21ur-10291, F32D8.13, 21ur-1684, K02E11.13, Y49E10.32, Y71F9AM.7, B0228.t1, F59C12.11, prp-40, T25B6.t1, M163.14, F42H10.10, F49C5.13, T04D3.t3, F12D9.t2, F49C5.t2, M02F4.t1, Y66A7AL.1, his-64, F08G12.3, C06B8.15, C18A11.13, T05A8.8, lgg-2, H08J11.t4,
C02D4.8, Y40C5A.22, mir-4936, 21ur-3191, Y59A8B.t5, F38G1.t2, Y22D7AL.t3, W06B11.7, Y7A5A.t5, T06H11.18, famh-136, F47G6.t1, chmp-7, F08G2.11, F47E1.13, Y38E10A.22, Y40C5A.17, 21ur-12033, F54F7.12, sms-3, C06B8.t1, mcrs-1, F36H12.65, srx-89, C28A5.10,
F08H9.11, T01B4.4, rps-15A, Y41D4A.6, W03C9.t1, ZC412.t1, F14F7.t1, F52E10.t2, F22F1.t7, 21ur-8258, F52D10.7, Y39B6A.5, 21ur-1139, F57F5.7, Y41D4A.4, nhr-41, mir-61, K02E2.t1, Y111B2A.12, C26G2.7, F54C9.14, F17C11.15, F22F1.10, C14F11.31, yrn-1,
C28A5.11, sls-2.4, F15A8.t1, K04F10.7, 21ur-5375, ajm-1, H27M09.6, 21ur-8844, Y116A8A.150, Y17D7B.4, Y51H4A.t5, F59B1.8, 21ur-9042, Y17G9A.90, F19C6.4, Y105C5B.1415, F41D9.t1, nduf-9, C15C6.5, ppk-3, W06G6.20, F52E10.6, T18D3.t1, eel-1, rga-2,
lin-54, Y105C5A.1277, rte-1, C34E11.t1, C12C8.t2, rpl-37A, F09G2.2, ceh-2, Y25C1A.t1, K08B5.t1, 21ur-8458, Y43F4A.5, kin-35, T23F1.t1, F19H8.t1, F54F11.6, T27E4.1, tba-2, ztf-7, 21ur-6465, F35H8.10, 21ur-3995, F59C12.t1, F28F8.t3, DL2.1,
F22H10.9, 21ur-14275, F52H2.10, R144.16, F43E12.6, F13G11.t1, F27D9.9, T19C3.11, Y38F2AR.14, hcp-3, 21ur-4291, saps-1, F28H6.8, F23D12.t2, C14B9.10, H35N09.3, C17D12.t3, F40F9.14, smy-11, 21ur-13468, 21ur-8106, nra-2, Y66A7AL.4, C14E2.t1, C39D10.1,
Y7A9D.t2, F52H2.t2, K02F2.11, T08G5.11, mrpl-12, T28D6.10, sru-41, his-4, Y75B12B.12, Y65A5A.26, C07A9.14, C25F6.6, C17D12.8, H06A10.3, F22F1.2, T23F1.9, C16D9.10, ZK617.t1, 21ur-9109, vps-37, Y110A2AL.18, F46G11.t2, ZK154.6, K10B2.4, F28F8.t2,
Y53F4B.48, F08H9.10, lin-35, F15G9.8, nhl-2, Y40H7A.308, hsp-60, R04B3.t1, K11C4.t1, 21ur-13723, F48A11.4, R12C12.13, nurf-1, 21ur-15084, C27A2.10, lin-23, eif-2Bgamma, DL2.2, T22F3.t3, C16B8.3, F40H6.5, syf-2, C37A5.t1, F25F6.t1, Y4C6B.t1,
pcrg-1, 21ur-9582, his-59, F55G7.t2, F28H6.t6, 21ur-944, cox-6A, F14B8.t1, sec-15, R11B5.8, C02D4.t1, Y6B3B.15, C06B8.t3, T09B4.t1, ZK262.t1, lin-36, F33C8.9, hsp-16.20, C43G2.t1, flp-23, 21ur-8627, his-37, ZK994.7, F12F6.17, 21ur-5640,
F46B6.15, K10B2.t1, cec-5, coh-1, F38E9.t2, ND4, Y66A7AL.7, T26C11.t1, Y119D3B.12, Y110A2AL.t2, rps-28, Y7A9D.66, prp-19, rpr-1, Y40A1A.3, pdi-6, cap-2, C04F2.t1, F39B1.4, Y51H4A.t4, nspc-17, mrpl-28, R04F11.t1, F49E7.t2, C53C7.t2,
C08E8.4, znf-782, Y62F5A.15, glc-1, F40G12.13, Y71H2AM.t1, mex-1, K10C8.5, czw-1, C46C2.8, Y43F8B.28, C40C9.t1, Y54G2A.t4, ears-2, sls-2.13, metl-1, C44B7.15, T21F2.3, F02H6.t1, C18D4.t1, npp-6, C48C5.t1, F36A2.9, R11B5.t1, T06H11.t2,
Y97E10C.t1, gmps-1, F22G12.t1, T28F2.1, btbd-10, 21ur-8015, ZK643.9, spk-1, M01E5.8, F11A5.15, Y7A5A.2, T20B12.12, K08H2.t1, T06C12.16, K02D3.4, F28F8.9, R09E10.8, Y57G11C.t1, F36D4.t2, Y7A9D.63, swsn-1, T19C4.11, dnj-13, mir-40, W09D6.10,
F33D11.15, oef-1, rpl-24, Y39B6A.t2, H08J11.t2, B0244.t3, dnj-19, rsp-1, 21ur-10890, M01E5.t1, B0491.t1, F07F6.2, 21ur-8265, R151.12, ZK994.9, C03A3.t1, Y37A1B.333, F27C1.2, F25F6.2, C40H5.13, Y49E10.t1, B0344.3, F26E4.16, mrps-28, shc-1,
set-21, C04E7.t1, Y7A9D.65, C48E7.13, T07D10.t1, W02G9.7, C29F7.t2, H17B01.t2, sna-2, mrpl-15, Y39B6A.t9, F29B9.11, 21ur-7860, rte-2, T01B4.t1, col-38, B0399.t12, K11H3.t2, ZC132.10, ndab-2, D1086.3, C06G4.4, mans-3, C06G1.15, mir-35,
R11G10.t2, zen-4, rte-4, F22F1.t6, C51F7.4, srz-58, C17D12.5, T24H7.6, T19B4.8, ZK1321.4, W03F8.4, ash-2, smu-1, nse-4, 21ur-1525, C25F6.t3, fip-1, Y7A5A.19, ZK678.t3, Y95B8A.t1, K09E9.5, Y24D9A.10, rpl-7A, snr-1, 21ur-5657,
malt-1, F31F7.6, F55G7.6, scc-2, Y70C5A.5, zfp-3, gfrl-1, Y94H6A.3, cpt-2, F52H2.t1, Y17G9B.5, unc-31, F45H7.t1, R04E5.t6, F31F7.5, 21ur-10560, T06H11.t3, Y7A5A.t1, B0244.t1, Y75D11A.8, T19C4.t1, linc-75, pygl-1, attf-3, K03B8.t1,
Y55F3BR.17, Y92H12A.t1, pqn-94, sls-2.16, F29C4.t1, mir-56, 21ur-13029, Y65A5A.t4, R04E5.13, F15G9.t1, C09H10.13, B0399.t4, F38E11.14, F32B4.t1, K11C4.6, W07G4.t1, Y9C9A.111, Y39A1A.t1, dnj-9, W04D2.14, Y57G11B.4, rrn-4.15, Y54G11A.17, nol-10, F57B1.8,
F32B5.9, W01D2.9, Y7A9D.62, dcs-1, 21ur-8153, ints-4, C26F1.3, R02E12.t1, K06A4.t1, dpm-3, W03C9.11, C25F6.t1, zip-4, Y92H12A.2, F22F1.t1, T28D6.t2, rab-5, K08B5.t2, lhgd-1, pqn-51, M03A1.t1, ZK484.10, T06H11.20, R04D3.t2, F42F12.t1,
K01G5.10, H09I01.2, B0513.t1, F45G2.t1, F40H6.t1, lev-9, F36D4.10, C30E1.t1, R11B5.11, ZK185.9, din-1, 21ur-2888, F09A5.11, ZK994.t1, Y116F11A.8, C53C7.t1, fre-1, Y55F3AR.2, 21ur-753, T05A8.10, Y39A1A.29, C05E7.t3, K09A11.t1, mdt-26, C30C11.14,
21ur-6416, F09G2.14, ahcy-1, C55A6.1, clu-1, hmg-6, 21ur-2256, ZC412.12, mbf-1, 21ur-10279, W04C9.6, F14H8.t1, akap-17A, W05H9.3, hcp-1, T03E6.13, his-24, rab-7, B0285.t1, drap-1, lin-13, C25A1.16, K08E7.12, fust-1, 21ur-5535,
atgp-2, F52E10.t5, sls-2.19, cnk-1, hex-3, pfs-2, rpl-12, T10B9.11, tag-280, C29F7.9, F49D11.t1, rsp-2, C39D10.t2, W01C9.6, R04E5.t3, C14C10.8, T24C4.3, K01A12.t4, sup-28, ZK899.10, ska-3, T08A9.t1, F23A7.t1, ari-1.4, Y119D3B.t1,
T13F2.6, R04E5.9, ZK622.6, Y37A1B.334, F54F7.t1, Y73B6BL.t1, ZC132.t1, F31B12.t1, rfgp-2, clc-24, F13G3.10, T14F9.t1, F27C1.16, C08F8.9, W03G11.t1, 21ur-2361, K03B8.10, srpa-72, R11.t2, K05C4.8, R06C1.4, F38E11.9, F01G12.t1, srz-57, C10G8.9,
col-63, C23G10.1, T01B4.6, smy-2, gob-1, rpn-3, K01A12.t2, cpz-1, usp-4, H06A10.t1, F08G5.t2, rpl-14, dvc-1, 21ur-14318, T01B4.t2, C44B7.t1, F42H10.t1, ZK678.t5, Y77E11A.t1, T24B8.7, his-5, K07A1.t1, syp-5, 21ur-2607, plrg-1,
K07D4.2, F12D9.18, T26A8.6, F22E12.10, smr-1, 21ur-15262, C01B9.5, Y53C10A.t3, K11D2.4, F43E12.1, F35A5.10, snr-4, hcp-4, C38C6.t1, C53D6.18, C06G4.7, F41D9.15, frg-1, K07C10.5, C04A11.t1, C25F9.t2, K11H3.11, mcm-2, C56G3.t1, 21ur-12708,
mans-1, C08E8.12, 21ur-15184, F08G2.13, Y77E11A.19, atp-3, pqn-59, 21ur-15662, Y37E11C.3, wbp-4, Y105C5A.t2, C53C7.t3, C14B9.t1, C18A11.t2, ltd-1, F30H5.4, F54D5.9, Y92C3A.t2, 21ur-12119, F59C12.t3, F02D10.12, F22E12.9, F26E4.14, C08E8.t2, K03H6.t1,
kbp-4, pcn-1, F59C12.4, K04C2.t3, T04D3.t1, T14G8.t1, cutl-23, F44B9.11, WBGene00195249, F49D11.12, ani-1, sls-2.1, F49C5.14, 21ur-5229, K01A11.6, K09C8.t1, F07H5.5, Y43D4A.5, F11A1.t1, F55F3.8, bop-1, F11A1.t2, B0399.t2, C14B9.14, hsp-110,
rrn-4.13, Y54B9A.1, Y73F8A.t4, C18A3.12, E04F6.6, sor-3, Y24D9A.9, T04D3.t2, sls-2.9, F15D3.t1, F26F2.7, T27E4.22, C29F7.2, C16H3.t1, 21ur-2152, htz-1, H27M09.5, sls-2.15, rpl-18A, K09C6.12, rpl-11.2, F02D10.t2, F55G7.t1, 21ur-308, sup-39,
F35A5.t1, rpl-5, F09B9.t2, F10C1.t1, T02E1.9, rpl-35, Y54G2A.70, C10G8.t1, T10B10.t2, Y43F8B.2, knl-3, shc-3, R07E5.16, lin-53, mig-5, Y53G8AM.8, F22F1.t3, Y43F4A.6, C04G6.12, lfor-2, wve-1, anr-3, K11E4.10, ZC506.1, T28C12.t1,
hrpu-1, C56G3.3, F08D12.12, cup-14, pqn-71, ZC21.10, W02G9.t2, C18C4.17, Y53F4B.47, F02E9.5, Y53C10A.t1, H41C03.3, srpr-1.2, C12C8.5, W07G4.10, seip-1, C24G6.12, 21ur-3824, 21ur-5867, R04D3.t4, Y43F8C.22, pafo-1, ZC412.5, F57B10.17, ZK783.t1,
C56G7.4, W02G9.9, K02A4.9, Y106G6E.7, Y37A1B.t1, F22B7.t2, 21ur-3718, spig-12, F14B6.t1, T28D6.t1, F52E10.t4, elof-1, C28G1.9, F08G5.t3, C28A5.12, twk-5, 21ur-10941, C28G1.t5, W06D4.t1, 21ur-7052, T28F2.t1, F49D11.t2, K01A12.5, F54C9.16, F56F10.t1,
puf-3, T07H6.t2, K07C10.t1, C14F11.26, maa-1, Y94H6A.t1, drr-2, jtr-1, Y4C6B.3, F17H10.8, pqn-87, F27B10.3, gpap-1, F42G10.t1, 21ur-14503, R12E2.17, D1007.20, W09G10.t3, citk-2, B0395.t1, K12H4.t1, F42A10.t2, ZK994.t2, F54E7.10, C08D8.6,
T25E4.t1, K07C10.2, F53F8.10, lig-4, R01B10.7, B0280.21, F31E9.t1, 21ur-15447, rsl-24D1, hsf-2, ZC15.11, K01A11.t1, spgt-1, Y41E3.1, pqn-27, Y51H4A.t2, Y75B12B.11, T01B4.7, T13C5.6, F52H2.14, vig-1, Y46E12A.11, F01G12.15, C52E12.t1, C29F4.t1,
ZK816.8, Y65A5A.t1, unc-85, mir-354, D1073.3, F07C6.5, F08G2.5, eif-3.C, C36C9.t2, F27E11.t1, 21ur-12807, C40C9.9, 21ur-2324, F22F1.6, gtsf-1, M57.t1, F08G5.18, Y38H6A.10, Y23H5B.7, 21ur-9650, 21ur-9431, K02C4.7, emb-1, C53C7.6, kcnl-1,
F02E11.t1, oac-13, T14B4.t1, chst-1, 21ur-11355, C27A2.t1, tomm-20, R09E10.15, cmtr-1, F46G11.14, vps-72, tbg-1, F47E1.12, Y47H9A.2, D1046.6, srx-126, F46F11.12, C16D9.t3, Y43D4A.t1, Y37E3.20, nola-3, coh-3, Y116F11A.t1, R05F9.14, try-3,
21ur-8146, linc-163, his-32, rpl-21

Factor: tbp-1 (TATA-box-binding protein)
